Organism: Homo sapiens
Source: ChEA3, ARCHS4 co-expression library
Content: the 300 genes whose expression follows the factor's most closely across public RNA-seq samples

Co-expressed genes (300):
IL7R, AMFR, B2M, NLRC3, TXK, KLRC4-KLRK1, PTPRC, TRAF3IP3, PCED1B, IL2RG, RNF168, CD247, PTPRCAP, ARHGDIB, CD3E, ACAP1, HLA-E, SEPTIN1, PIK3IP1, KLRB1, SELL, CD96, CYTIP, TRAC, TCF7,
LAT, GVINP1, LIMD2, IL16, TBC1D10C, FYB1, GMFG, CTSW, GIMAP6, CD52, ZAP70, BTN3A1, GIMAP1, JAML, GIMAP4, LCK, RNF125, PSMB9, ARHGAP15, RAC2, IKZF1, CD28, THEMIS, STK17B, CD7,
CD53, TSC22D3, RHOH, LSP1, LCP2, TMC8, RPS14P8, CD2, TRBC2, TRAT1, GPSM3, SASH3, HCLS1, DENND2D, FLT3LG, CDC42SE2, WIPF1, AKNA, FCMR, TRDC, ARHGAP25, DAZAP2, RASAL3, CXCR4, FGD3,
ARHGAP45, ITK, DEF6, RASSF5, TRBC1, CD3D, KRT86, NFU1P1, GIMAP2, LY9, CD6, OXNAD1, GIMAP5, BIN2, SP110, SP140L, CD3G, RNF166, ANKRD44, CORO1A, CYTH1, IL32, TXNIP, LIME1, SELPLG,
SLFN12L, PSD4, TMIGD2, TNFRSF25, RBL2, TMC6, ARHGAP30, SLAMF6, TNFSF13B, ICAM3, GIMAP1-GIMAP5, P2RY8, CTNNA1, PYHIN1, GIMAP7, SP100, ITGAL, ARHGEF1, IL2RB, GZMM, RASGRP2, DOCK8, CLEC2B, BTG1, APOOL,
DUSP1, TMSB4X, TRIM22, PIK3CD, KLF6, JAK3, PVRIG, SEMA4D, SLA2, PIM2, HCST, PSME1, IL12RB1, PARP8, SLA, CCR6, PSTPIP1, KLRK1, PSMB8, KLRD1, CD8A, SLC25A45, CD37, MAP4K1, ZNF101,
CD5, ETS1, SKAP1, IRF1, MFNG, CRLF3, DENND1C, ERAP2, PSMB10, CYTH4, STK10, GSTK1, CASP8, ARL6IP5, CD300LF, SIGIRR, SLFN5, RIPOR2, TAGAP, SYTL1, FXYD5, PRF1, STK4, NLRC5, CDC42BPB,
CA5B, RCSD1, MAT2B, UCP2, NKG7, CCDC88C, S1PR4, CD8B, TESPA1, MTCYBP22, ATM, KLF2, EVI2B, RPL21P7, CD27, LPXN, C5AR2, CCDC88B, LCP1, ADGRE5, TRABD2A, EMB, ARHGEF3, EVL, INPP5D,
ERN1, CARD8, TNFRSF18, FLI1, SH2D1B, KLRC1, ANAPC16, NLRP1, HDLBP, RAD23B, SIT1, SH3BGRL3, RPS27AP14, HELB, CD69, ZC3H12D, DPEP2, BTN3A3, FYN, KLRF2, CLEC2D, CASP4, MYO1F, GPR82, PRKCH,
APBB1IP, MEFV, RESF1, S1PR1, ICAM2, PTPN7, PTPN6, PRKCQ, TRGV10, IL23R, DOCK10, TC2N, SAMD3, SH2D1A, ZNF831, IPO7, IGFLR1, EEF1A1P22, ELF1, NFE2L1, SRSF5, SNX20, GPR65, ZBP1, RASA2,
U2AF1L4, TAP1, MTCYBP18, CCL5, WAS, YWHAE, PBXIP1, DGKA, NFKBIA, P2RY10, MGAT4A, LARP1, CLN3, IRF2, AHCY, ICOS, ACTBP14, BCAS4, TBC1D10A, RGL4, SH2D2A, RAB37, RPS26P31, TMEM154, IL10RA,
KLRG1, HDGF, LEPROTL1, LRRC59, LAT2, RASGRP1, TMEM204, CEACAM21, ARPC2, CDC42SE1, NLRP12, RPL3P2, CXCR3, ITGA4, FAM78A, TRANK1, IRF9, HLA-H, CLTC, CYLD, NEK8, MYO1G, IFITM2, ABL1, RBM22P2

Transcription factor: SCML4 (Scm polycomb group protein like 4)
